HEATR2
Homo sapiens, miEAA, NPInter mature

microRNAs (16):
- hsa-miR-200a-3p
- hsa-miR-615-3p
- hsa-miR-149-3p
- hsa-miR-324-3p
- hsa-miR-367-3p
- hsa-miR-146a-3p
- hsa-miR-31-5p
- hsa-miR-1305
- hsa-miR-1208
- hsa-miR-362-5p
- hsa-miR-500b-5p
- hsa-miR-16-1-3p
- hsa-miR-205-5p
- hsa-miR-658
- hsa-miR-891b
- hsa-miR-141-3p
